microRNA set: microvillus membrane (GO:0031528)
Species: Rattus norvegicus
Database: miEAA, GO Annotations indirect mature

microRNAs (5):
- rno-miR-30a-5p
- rno-miR-125a-5p
- rno-miR-200a-3p
- rno-miR-125a-3p
- rno-miR-455-5p
